ZNF684 (zinc finger protein 684)
Homo sapiens, ChEA3 tissue library, breast

Content: genes co-expressed with the factor in samples of this tissue

Co-expressed genes (300):
NME6, MDS2, ZNF716, NLRP12, CEP76, TCERG1L, CCL16, CTB-134H23.3, ATP1B4, ZNF396, ZNF665, MTFMT, ZNF554, PRR19, CRX, CNBD2, ZNF90P3, LRTOMT, IDO2, NPFFR1, NMNAT1, AC110926.4, RP11-124D2.7, HAP1, ART4,
VSIG1, LRRC19, LRRD1, BCL2L14, LRRC57, SLC19A4P, ZNF345, RP11-339B9.1, TMEM266, KCNJ5, RP11-266I3.1, RP11-9J18.1, ATP1A4, RP11-2I17.1, RP11-58E21.1, RP11-231P20.2, AP006285.1, AP006285.2, GTF2IP7, OLA1P3, AGBL4, OTUD6A, ZNF726, CCDC158, CTD-3088G3.8,
HSPE1P10, ANKRD45, TERB1, AC111200.2, FBXO36, BRDT, OR7D2, CLNK, SLC25A34, UQCRHL, PSMD10P2, RP11-624J6.2, AC016712.1, RSPH10B2, AICDA, BNIP3P28, ZNF321P, SPACA9, GEMIN6, FOXL2NB, KIF6, ZNF530, RP1-296G17.3, PCDH11Y, TMEM116,
ZNF556, RP11-1348G14.1, ZNF829, AL354828.2, WDR31, VENTXP4, ST18, ZIM3, ZNF383, CCDC62, CA14, MRLN, SIGLEC8, AP4S1, RP11-365F18.3, CTD-2521M24.4, ZNF835, RP11-77H9.1, CRIPTO3, LASP1NB, IL10, METTL2B, IL12RB1, HYKK, KRTAP9-6,
DUXAP7, CA5A, KCNA7, GPR82, FAM153B, TERF2, ABHD1, CFAP418, AP005901.1, KCNG4, DACT3, C2orf92, RP11-444E17.6, RP11-804M7.1, RP11-820K3.3, ZNF583, ZNF826P, OLAH, RP11-44D5.1, MYL10, C16orf95, RP11-169L17.3, CCDC38, MYOZ3, NOS2P3,
SKA1, BSND, SLC36A2, LILRA5, SPMIP8, CCNB3P1, MRPS17P1, VWA5B1, ZNF843, LRRC36, EXD1, CCDC150, CSTL1, MKRN9P, RP11-111M22.2, CHST6, ZNF230, CTC-281F24.3, EFCAB11, RP11-290L7.5, DAND5, SLC51A, RAD9B, CERS5, SAG,
P2RX3, BNIP3P37, DNAJC5B, SLC47A1, PNLIPRP1, KCNK10, PRND, BCL2L15, ZNF208, AC156455.2, HYAL4, MORN3, RP11-452D2.2, DNAL1, IGHVII-20-3, PLCXD1, APOC1P1, TCF23, IRAK1BP1, MS4A10, AC005281.1, RP11-483G21.3, DOCK8-AS1, CYP17A1, ZNF876P,
FRMPD1, ZNF674, RP11-15G8.1, RP5-859M6.1, CEACAM22P, ZNF713, AC074019.2, SLC9A7P1, ZNF850, ZNF283, MAST1, ZG16, PPP1R27, PSPN, ZNF766, ZFP14, SLC15A1, GPALPP1, TBC1D3P5, SNUPN, RP11-567M21.3, CNR2, HRH4, MTCO1P25, NPHP1,
MISO1, TYRO3, RP13-198D9.4, CACNG8, TLCD3B, TBC1D3B, CRTAM, LRRC37A9P, ATCAY, DRAXIN, GUSBP5, SLC7A9, CASP16P, TRMT10B, AL354828.1, SLC16A12, FAM124A, LAMB4, TMIGD2, NDST3, CORIN, FCAR, SPATA6L, C17orf75, RP11-586D19.1,
INPP5B, CRPPA, SLC52A1, SDHAF4, ZKSCAN7, ZNF619, SEC14L6, FSD2, RPS6P20, RP11-362F19.2, SPMIP5, LRRC2, GTF2IP11, RP11-153I24.5, CHP2, EBPL, DDX25, SLC26A8, SLC7A14, ELMOD1, ZNF8, FRRS1L, CIBAR1P2, AC105339.1, ST8SIA5,
SNX29P2, UNGP1, UBE2Q2P2, AL138479.3, SMIM35, C1orf167, SLC16A10, ZGRF1, DUSP28, AC012454.4, RP1-303A1.1, RNF125, TMEM169, ABRAXAS1, STMND1, CCR4, PMCHL1, ASB18, CREG2, DUSP19, PRXL2C, NMUR1, MSANTD1, RP11-617J18.1, HINFP,
RPL21P135, TSPAN10, CELA2A, TCEANC2, CRYZL1, RP11-307A17.2, LRRC74BNL, TMEM236, SMIM31, RP11-308D16.2, SWSAP1, C2orf81, UPB1, DFFB, NUBPL, PKNOX1, FBXO48, CLLU1, RP11-310N16.1, RBMY2FP, MAGEB10, CDHR4, RP11-216M21.1, AC025335.1, TAC4
